# nelfb

Organism: Homo sapiens
Source: Harmonizome dataset GeneRIF Biological Term Annotations
Set type: biological term
Association: gene-biological term associations from literature-supported statements describing functions of genes
Measurement: association by literature curation

negative elongation factor complex member B. NELFB is a subunit of negative elongation factor (NELF), which also includes NELFA (WHSC2; MIM 606026), either NELFC or NELFD (TH1L; MIM 605297), and NELFE (RDBP; MIM 154040). NELF acts with DRB sensitivity-inducing factor (DSIF), a heterodimer of SPT4 (SUPT4H1; MIM 603555) and SPT5 (SUPT5H; MIM 602102), to cause transcriptional pausing of RNA polymerase II (see MIM 180660) (Narita et al., 2003 [PubMed 12612062]).[supplied by OMIM, Mar 2008] (NCBI Entrez Gene Database, 25920)

Genes (5):
NELFA NELFB NELFCD NELFE NR3C1
